Organism: Homo sapiens
Source: ChEA3 tissue library, endocrine glands
Content: genes co-expressed with the factor in samples of this tissue

Co-expressed genes (300):
LRRC69, PRRT2, METTL2A, NPM1P40, GPM6A, CTD-2521M24.4, NEUROD2, NMD3, RNF152, MIX23, DNMT3A, RP5-928E24.4, SIX3, NEUROD1, PPM1N, KLLN, SOX11, LCMT2, PTGR3, ZC3H8, SCIN, ZNF26, PPM1K, DPP6, PLAG1,
CLDN11, MRPS23, HS3ST1, RP11-628J14.1, NOVA1, PDZD7, C5orf63, SCYL3, KCNJ3, ZBTB8B, ZNF280B, CRB1, CARMIL1, GFOD1, ZNF3, SLC24A2, INPP5F, ANKS1B, HEPACAM, ME2, ZNF268, MSR1, NKX3-1, PGBD4, ZNF302,
MED19, ARID3A, RP11-24B13.2, AC006509.7, FAM221A, ZNF333, PDGFA, PAN3, ZNF688, LPAR4, CFAP74, CACNA1A, TTC39C, NCALD, RP11-154D6.2, ANKRD1, ZNG1E, MIXL1, ZNF556, SLC60A1, MTHFD2P1, DAAM1, UBE2D4, USP8, BCDIN3D,
NABP1, BTN3A2, RBM22P2, PLEKHA3, RP11-354K4.1, TNFSF13B, B3GNT7, RP11-38O23.4, PAQR8, ZNF724, MARVELD3, MORN3, MARCKSL1P2, GBP1P1, FAM124A, HNRNPA1P54, BUB3, FFAR2, ZNF793, PCDHB1, NDUFV3, RPSAP48, ATAD3C, MYADML, SLITRK2,
RASGEF1B, EFR3B, CPB1, CDIN1, SHH, COMMD4, H2BC26, RHOXF2, PHACTR1, IDO2, IGHVII-30-43, FANCD2, SLC35B4, SEZ6, GMFB, P2RX5-TAX1BP3, AL354828.2, SLC25A48, SLC13A5, UBE2N, ZNF283, LRTM1, VRK3, ERCC4, RP11-179A10.2,
TRIM41, ZNF383, BTBD9, RP11-153I24.5, GPALPP1, KAT7, SLITRK5, CNTLN, CFAP299, RAB12, FAM161A, MMACHC, RP5-994D16.11, PRXL2C, ZNF843, MARVELD2, TMEM17, EMP2, CTC-281F24.3, OR4C11, CYCSP44, MTCO3P4, RP11-348M3.6, RP11-485B17.12, RP11-75N20.2,
RP11-796L2.1, HMGN1P32, LLNLF-191E4.2, MTND2P25, MARK2P10, RP11-529A4.16, RARRES2P8, AC236040.1, OR5AS1, OR4A42P, RP1-202I21.3, OR5BN2P, RP11-441A11.1, AC004987.10, OR7A11P, OR4A13P, KRTAP4-5, RP1-203C2.2, CTC-661I16.2, AC010468.3, RP11-101E5.2, RP11-20E23.1, RP11-266I3.8, RP11-5P18.3, OR51H2P,
XXBAC-B33L19.10, GS1-466O4.2, PCNPP2, HNRNPDLP3, RP11-313I2.8, RP11-1267H10.1, HPRT1P3, RP4-591B8.3, TP53TG3HP, RP11-134C1.1, HMGB1P32, KRTAP13-1, FTLP18, AC005609.2, DEFB108D, OR5AC2, PAXBP1P1, PGAM1P13, RCC2P2, RP1-300I2.3, RP11-167H9.1, RP11-350G8.4, RP11-402G3.6, RP11-402P6.6, RP11-432M8.14,
RP13-34L8.7, RP13-359K18.1, SLC2A13P1, RP11-1037D22.1, KRTAP19-4, OR4C50P, RP11-43A1.1, XPNPEP3, LLPHP1, OR10AG1, OR4S1, RP11-630H24.4, RP11-269M20.2, RP3-437C15.2, RP11-108M12.2, AC098817.5, RP11-598F17.2, UBE2V1P4, GU182343.1, RP11-960H2.2, OR4X1, ELK1P1, CTD-2011G17.1, DRAXINP1, AC007274.2,
AC008746.9, AC009237.13, AC009494.3, AC013269.5, AC018892.8, AC097499.2, AL591704.9, CDY12P, CDY13P, CDY14P, CDY23P, CHEK2P4, CUX2P1, DEFB117, FAM8A5P, GS1-115M3.4, H2ACP1, HNRNPDP2, MTND3P24, MTND5P34, MTND6P10, OR10T2, OR52E2, RP11-213L8.1, RP11-25L5.2,
RP11-421H10.2, RP11-428G5.6, RP11-434J24.3, RP11-450H5.3, RP11-485B17.3, RP11-512G4.1, RP11-529A4.10, RP11-776A13.4, RP11-993B23.1, RPL7AP13, RPS28P1, WI2-2221J1.1, ABC12-47043100G14.2, ABC8-43014700C16.1, ABHD17AP7, AC005042.1, AC005626.3, AC005794.1, AC006070.12, AC006133.3, AC006160.8, AC006328.1, AC006335.10, AC006335.6, AC006366.3,
AC006390.4, AC006445.1, AC006499.9, AC006989.2, AC007115.3, AC007322.1, AC007322.5, AC007322.7, AC007742.3, AC007967.2, AC007967.4, AC008622.1, AC008641.1, AC008834.2, AC009121.1, LINC03052, AC009491.2, AC009892.2, AC009947.2, AC009963.4, AC009969.1, AC010086.5, AC010141.6, AC010141.8, AC010154.2

Transcription factor: SHOX (SHOX homeobox)
